# CHEMBL215655

Organism: Homo sapiens
Source: DSigDB
Evidence: Therapeutic Target Database

Inhibitor (4):
- GABRB2 (gamma-aminobutyric acid type A receptor subunit beta2)
- GABRG2 (gamma-aminobutyric acid type A receptor subunit gamma2)
- GLRA1 (glycine receptor alpha 1)
- GLRB (glycine receptor beta)
